ZNF223 (zinc finger protein 223)
Homo sapiens, ChEA3, ARCHS4 co-expression library

Content: the 300 genes whose expression follows the factor's most closely across public RNA-seq samples

Co-expressed genes (300):
U2AF2, MORF4L1, SRP9, UPF1, DAAM1, HNRNPL, ZNF559, SKP1, CXADR, HNRNPUL1, PRRC2A, MINK1, GSTA4, RO60, NREP, PPP6R1, CTDNEP1, GATAD2A, HDGF, BUD13P1, BAG6, SF1, ATXN7L3, NELFB, SEC11C,
NOP9, DNM2, PRPF19, SUPT6H, NACC1, DAZAP1, CLUH, ATAT1, PRKCSH, MAPK1IP1L, NFE2L1, MOGS, UBTF, CALM2, CAPNS1, AKT1, ZC3H7B, MLLT11, CENPB, MTA2, GNB1, INPPL1, SZRD1, FAM120A, CARM1,
TUBA1A, PBX2, H3-3B, PPP1R9B, EEF2, BAG4, SRRM2, MYH9, DVL1, GANAB, CSNK1G2, SBF1, RPSAP38, INTS1, KIF1C, WNK3, PCNX3, BEX4, HSBP1, FNBP1L, UBE2V2, EIF4G1, ERF, PKN1, MPRIP,
TMEM259, TRAF7, CIC, WSB1, RAB35, TLN1, HNRNPUL2-BSCL2, BLTP2, GCN1, ZNF598, ZC2HC1A, FBRS, ZNF138, SOX4, SKI, ACVR2A, TLE5, SSBP2, PRKACA, TAOK2, TUBB2A, TRAPPC2, GNB2, HIRA, KDM5C,
SCRIB, REXO1, SNRNP70, MORF4L2, ACIN1, CRMP1, CDC42BPB, VARS1, SH3BP5L, YBX1, MGAT4B, RAD23B, CHMP4B, KLHL7, ETNK1, GET1, APH1A, DCAF15, TRIM28, ARF3, SART1, ARHGDIA, ERGIC1, PIEZO1, MAP2K2,
SEPTIN9, ISY1-RAB43, RPS6KA4, KLF16, WDR1, PRR13P2, ABHD17A, MTA1, NCOR2, MARCHF6, CCDC90B, LRRC59, YKT6, CEP162, SND1, TMEM14A, FAM168B, RAB1B, SRSF6, SCAF1, COPS8, NUCB1, PSMB5, KPNB1, STMN1,
RAB18, IQCF3, MARK2, LASP1, SF3A1, ANAPC2, GLYR1, ANAPC13, MAPKAPK2, PRR12, BTF3L4, BTBD2, SEC16A, ZMIZ2, HNRNPUL2, PTPA, MEF2D, SMG5, ACTN4, MFN2, PAFAH1B2, MAGEH1, IRAK1, FBXL19, SF3A2,
SYMPK, RPL23AP42, DLST, EIF3B, REEP1, FAM234B, DPYSL2, BCL9L, IDH1, LMNB2, WDTC1, MAZ, DNAJC5, CACUL1, TRPC1, PNPLA6, SDF4, ANXA6, MYO1C, RTN1, ZFP90, REPIN1, HNRNPAB, BCHE, INCENP,
EHBP1L1, CHD3, USP5, FLNA, BMS1P2, MLLT1, MOB4, TULP4, ZNF286A, CIZ1, EIF4H, TMEM80, FAM110B, MAP1B, ATXN2L, SENP3, PARP2, PPP3R1, CBR4, PHRF1, LSM14B, MSN, RPL15, USP11, EIF4E,
KMT2D, SMARCD2, SRRT, PPP1R12C, CRYZL1, ARRDC3, ZFAND3, PPP1CB, ZBTB7B, RBM4B, FUS, GRINA, HDAC7, ZNF195, FAM76A, GABARAPL2, SLC38A10, ARHGEF2, MAGED2, ZNF286B, ZNF577, CAPN15, GRK2, ESYT2, NPLOC4,
SEC22B, DYNLL2, GIPC1, SUGT1, MKNK2, BCL11A, AP3D1, LENG8, CHD4, CNOT12, GLYATL3, SLC4A2, UBE2M, YWHAQ, PITPNM1, CSNK1A1, PABPC4, SAR1A, TRO, USP19, PTBP2, MYO18A, GTF3C1, SOX11, LAMTOR3,
PLCB3, ANKRD52, PAFAH1B3, TNRC18, LSM12, RANBP17, EML3, MID1IP1, SBNO1, PLCG1, ATAD3A, MRPL42, SUN2, PIGF, OGFR, TBC1D9B, LMNB1, PKM, SBNO2, CALR, CNEP1R1, ELOVL6, PSMD3, ATP1A1, HSPE1-MOB4
